Set: POU5F1::SOX2
Species: Mus musculus
Database: Enrichr library JASPAR PWM Mouse 2025
Set type: genes with a predicted binding motif of a transcription factor near the promoter
Resource: https://jaspar.elixir.no/

Genes (2498):
A1bg A1cf A3galt2 Aadacl2 Aadacl3 Aadacl4 Aar2 Aars2 Aatf Abcb1b Abcb5 Abcc2 Abcd4 Abcf3 Abhd10 Abhd18 Acad10 Acad8 Accsl Ace2 Acmsd Acot1 Acox2 Acp6 Acr
Acsm1 ACSM2B Acsm5 Acss3 Actbl2 Actl7a Actl9 Actr3b Adam11 Adam12 Adam20 Adam33 Adam7 Adamts4 Adat2 Adat3 Adcy10 Add3 Adgrg3 Adgrg4 Adh7 Adi1 Adipoq Adm2 Adora3
Adrm1 Aebp2 Aff1 Agbl2 Agbl3 Agbl4 Ager Agfg1 Agk Agmat Agmo Agr2 Agr3 Agxt Ahcy Ahnak2 Ahsp Akap12 Akap9 Aknad1 Akr1b10 Akr1e1 Akt2 Aktip Alas2
Aldh1a1 Aldh8a1 Aldoc Alg10 Alyref Ambra1 Ampd3 Amtn Ang Angel2 Ankar Ankef1 Ankle1 Ankrd13a Ankrd34c Ankrd37 Ankrd46 Ankrd53 Anks4b Ankub1 Anxa10 Anxa13 Aoc1 Aoc3 Ap1b1
Ap4e1 Ap5m1 Apex2 Aph1b Apobec4 Apoc1 Apol6 Apol7a Apom Apoo Aptx Aqp2 Aqp4 Aqp9 Areg Arhgap30 Arhgap6 Arhgap9 Arhgef11 Arhgef12 Arhgef26 Arhgef33 Arid1a Arl11 Arl13a
ARL17B ARMCX5-GPRASP2 Arnt2 Arpc1b Arpp21 Arrdc5 Arsk Artn Asb1 Asb17 Asb8 Asdurf Ash2l Asic5 Aspa Astl Astn1 Atad1 Atad5 Atat1 Atf7ip2 Atg16l1 Atg2a Atg4b Atg7
Atl3 Atosa Atp10b Atp13a4 Atp13a5 Atp1a2 Atp5f1a ATP5MGL Atp6ap1 Atp6v0e2 Atp6v1g3 Atraid Atrn Aunip Aurka Aven Avil Awat2 B3galt2 B3galt5 B3galt9 B4galt4 Baiap2 Bank1 Batf3
Bbox1 Bbs9 Bche Bckdhb Bcl10 Bcl11b Bcl2a1a Bcl2l14 Bcl2l2 Bco1 Bco2 Bex2 Bex4 Bglap Bhmt Bicdl2 Bloc1s2 Bltp3a Bmerb1 Bola1 Bpifa1 Bpifa2 Bpifc Bpnt1 Brca2
Bricd5 Brinp2 Brip1 Brms1l Brs3 Btbd16 Btf3l4 BTN3A1 Btnl9 Bub1b BUB1B-PAK6 C1qtnf2 C1qtnf7 C1rl Ca8 Cab39l Cabp5 Cabyr Cacnb2 Cacng3 Cacng6 Calhm5 CALML5 Calr3 Camkmt
Capns1 Capns2 Capstert Capza1 Capza3 Cpb1 Card14 Carmil3 Cask Caskin1 Casp1 Casp12 Casp2 Casp3 Casp6 Castor2 Catsperd Catspere1 Cavin2 Cblif Cbr1 Cbx4 Cbx5 Ccdc116 Ccdc127
Ccdc146 Ccdc150 Ccdc160 Ccdc170 Ccdc174 Ccdc184 Ccdc190 Ccdc195 Ccdc196 Ccdc198 Ccdc201 Ccdc34 Ccdc54 Ccdc62 Ccdc68 Ccdc73 Ccdc8 Cchcr1 CCL21 CCL23 Ccl24 Ccl27a Ccl28 CCL4L2 Ccl7
Ccl8 Ccn2 Ccn4 Ccnd1 Ccng2 Ccnh Ccp110 Ccr1 Ccr2 Ccr3 Ccr5 Cct6a Cd160 Cd180 Cd1d1 Cd200 Cd200r1 Cd207 Cd209a Cd209b Cd226 Cd247 Cd28 Cd300e Cd300lf
Cd300lg Cd40lg Cd47 Cd55 Cd69 Cd83 Cd86 Cd96 Cdc5l Cdh10 Cdh17 Cdh18 Cdh19 Cdin1 Cdk14 Cdk2ap1 Cdkal1 Cdx4 Cela1 Celf2 Celf6 Cenpl Cep112 Cep295 Cep57l1
Ces1g CES2 Ces5a Cfap107 Cfap126 Cfap276 Cfap299 Cfap418 Cfap58 Cfh Cfhr1 Chac2 Champ1 Chchd4 Chek1 Chek2 Chga Chia1 Chl1 Chmp1b Chmp4c Churc1 CHURC1-FNTB Ciao3 Ciita
Cimap2 Ckap5 Ckmt2 Clasp1 Clca1 Clcn3 Clcn7 Cldn20 Cldn25 Cldn3 CLDN34 Clec10a Clec12a Clec2d Clec3b CLEC4C Clec4d Clec7a Clec9a Clint1 Cln5 Clrn1 Clrn3 Clta Clvs1
Cmc4 Cnbd1 Cndp1 Cnga1 Cnga2 Cnga4 Cnih3 Cnn1 Cnnm2 Cnnm3 Cnot6l Cnot7 Cnot9 Cnrip1 Cntn3 Cntn5 CNTNAP3C Coa4 Cog5 Cog6 Coil Col1a2 Col25a1 Col27a1 Col28a1
Col3a1 Col4a5 Col4a6 Colec12 Colq Copb2 Copg1 Cops2 Cops4 Coq2 Coq3 Coq8a Cox10 Cox16 Cox18 Cox7c Cox8c Cp Cpa2 Cpa4 Cpeb4 Cped1 Cplx4 Cpne2 Cpne4
Cpsf2 Cpxcr1 Cracd Crebl2 CRIPTO3 Crisp2 Crisp3 Crispld1 Crlf2 Crppa Crybg3 Cryz Cryzl1 Cs Csf2rb Csnk1a1 Csnk2a2 Cspg5 Csrp1 Cst8 CST9L Csta1 Cstb Cstf1 Cstpp1
CTAG1B Ctc1 Ctse Ctxn3 Cubn Cul1 Cul2 Cuzd1 Cwc22 Cwf19l2 Cxadr Cxcl10 Cxcl17 Cxcr6 Cxxc1 Cyb561a3 Cybb Cyfip1 Cylc1 Cyp20a1 CYP2A7 Cyp2e1 CYP3A5 CYP4F12 CYP4F2
CYP4F8 Cyp7a1 Cyp8b1 D130043K22Rik Dab2 Dach2 Dact3 Dars2 Dbf4 Dbr1 DCAF4L2 Dcaf8 Dck Dclk1 Dcp1a Dcp1b Dcstamp Dcun1d1 Dcun1d4 Ddi1 Ddi2 Ddit4l Ddo Ddx1 Ddx18
Ddx3y Ddx46 Ddx56 Ddx59 Ddx60 Defa6 DEFB107A DEFB110 DEFB113 DEFB118 DEFB125 DEFB128 DEFB130B DEFB131B DEFB132 DEFB136 DEFB4B Degs1 Dennd2d Depdc1a Depdc5 Des Desi2 Dffa Dgat2
Dgkb Dhrs7b Dhrs9 Dhx34 Dido1 Dipk1b Disp1 Dlat Dlgap1 Dlgap5 Dmrt3 Dmrta1 Dmtf1 Dmwd Dna2 Dnaaf10 Dnaaf6 Dnaaf9 Dnah3 DNAH7 Dnai3 Dnai7 Dnajc18 Dnajc19 Dnajc24
Dnajc28 Dnajc5 Dnajc5b Dnajc5g Dnase2b Dpep2nb Dph5 Dpp8 Drc12 Drd4 Drg2 Drosha Dscam Dsg1a Dsg3 Dsg4 Dspp Dthd1 Dtx3 Dus4l Dusp12 Dusp19 Dusp28 Dvl2 Dydc2
Dym Dync1i2 DYNLT1 DYNLT2 Dynlt3 Dzank1 E4f1 Ear3 Ebi3 Ech1 Ecm2 Ecrg4 Eddm3b Edem1 Eef1akmt1 Eef1g Eef2k Eepd1 Efr3a Egfl7 Egr1 Ehbp1 Ehd3 Eif1 Eif1ax
Eif3b Eif3f Eif4a3 Eif4e Eif4e1b Elac2 Elf5 Elof1 Elp4 Emc2 Enam Endog Engase Enpp5 Enpp6 Entpd4 EOLA2 Ep300 Hlf Epb41l2 Epb42 Epcam Epcip Epgn Ephx4
Eps15 Eps15l1 Epyc Erbb2 Erc2 Ercc1 Ercc5 Ergic3 Erh Eri2 Erich2 Erich6b Ermard Ermn ERVFRD-1 Espl1 Etfbkmt Etfrf1 Etv3 Eva1c Evi2a Exoc1 Exph5 F8 Faap100
Fabp4 Fam111a Fam117a Fam117b Fam151b Fam161a Fam162b Fam167b Fam168a Fam174b Fam177a Fam185a Fam186a Fam220a Fam50b FAM90A19 Fam98a Fam98b FAM9B Fanci Fancl Farsb Fastkd1 Fbf1 Fblim1
Fbxo34 Fbxo39 Fbxo40 Fbxo48 Fbxw20 Fcer2a FCGR1A Fcmr Fcna Fcrla Fcrl1 Fdcsp Fem1c Ferd3l Fermt2 Fgb Fgf10 Fgf12 Fgf7 Flg Fgfr1 Fgfr1op2 Fggy Fgl1 Fhip1a Fhit Fkbp9
Fkbpl Fktn Flg2 FMC1-LUC7L2 Fmn2 Fmo3 Fmr1nb Fnip1 Fnta Foxd1 Foxn3 Foxq1 Foxr2 FPGT-TNNI3K Fpr1 Fpr2 Frmd4a Frmpd2 Frmpd4 Frrs1 Fsbp Fscb Fsd2 Fshb Fth1
Fundc2 Fxyd4 G2e3 Gab2 Gab3 Gabrb3 Gabrg1 Gabrr1 Gabrr2 Gabrr3 Gal3st3 Galp Ganc Gapdh Gapt Garin2 Gart Gask1a Gast Gbe1 Gbgt1 Gbp2 Gbp4 Gbp6 Gcg
Gcm1 Gcnt3 Gdap1 Gdap1l1 Gdap2 Gdf10 Gdpd4 Get1 Gfap Gfm1 Gfm2 Gfral Gga2 Galt Ghrhr Gimap4 Gimap6 Gimap7 Gimd1 Ginm1 Gja1 Gja5 Gjd4 Gk2 Gk5
Gkn2 Glipr1l1 Glipr2 Glmn Glmp Glra2 Glyat Cycs Gm527 Gmip Gmnc Gnat2 Gnat3 Gnb5 Gngt1 Gnrhr GOLGA8B GOLGA8G Gp6 Gpc5 Gphb5 Gpkow Gpld1 Gpm6a Gpr141
Gpr15 Gpr161 Gpr174 Gpr18 Gpr183 Gpr19 Gpr33 Gpr34 Gpr35 Gpr65 Gprc5d Gprin3 Gramd2b Grap2 Grid2 Grid2ip Grin2d Grm5 Grm6 Grxcr1 Gsdma Gsdmc Gsdmd Gsdme Gsg1
Gsn Gspt2 Gstm1 Gstm3 Gstp1 Gtf2b Gtf2h4 Gtf2h5 Gtsf1 Gtsf1l Gucy2f GYPE Gys2 Gzma Gzmb H1f1 H1f2 H2ab2 H2ac1 H2ac21 H2ac4 H2al3 H2ap H2bc1 H2bc13
H2bc4 H2BW1 H3-4 H4C15 Hacl2 Hagh Hamp Hao1 Hat1 Haus1 Havcr1 HBA2 HBE1 Hbq1a Hbs1l Hcfc1r1 Hcfc2 Hdac7 Hdac9 Heatr9 Heg1 Hemgn Hepacam2 Heph Herc6
Hes3 Hexa Hhla1 Hivep3 Hjv HLA-DMB Hmgcs1 Hmgcs2 Hnrnpc Hnrnpf Hnrnpm Hoatz Homer1 Homez Hopx Hoxb3 Hoxb6 Hoxb7 Hoxb8 Hoxd10 Hpgds Hpse2 Hpx Hrh4 Hrob
Hs3st1 Hsbp1l1 Hsd17b13 Hsd3b1 Hsf2 Hspa9 Htr1a Htr1f Htr3b Huwe1 Hyal4 Ibsp Icos Id2 Idh3b Idi2 Iffo1 Ifi211 Ifi44 Ifit1bl2 Ifna7 Ifne Ifrd2 Ift22 Ift38
Ift56 Ift80 Igfbp1 IGFL4 Igsf11 Igsf8 Ikzf3 Ikzf4 Il10 Il10rb Il13ra2 Il17d Il17f Il17rb Il17rd Il18 Il18rap Il19 Il1rl1 Il20rb Il22 Il24 Il2rg Il34 Il36rn
Il5 Il9 Impa1 Impact Impdh2 Inhca INS Insl5 Ints10 Ints5 Intu Ip6k1 Ipo7 Ipp Iqcj Iqsec2 Irag2 Irak2 Irgm1 Irx6 Isca1 Isoc1 ISOC2 Itfg2 Itga10
Itgav Itgax Itgb2 Itgb6 Itih4 Itih6 Itk Itpa Itprid2 Iyd Izumo3 Jag1 Jak3 Kank4 Kat8 Katnal2 Katnbl1 Kbtbd6 Kcna10 Kcna2 Kcnab1 Kcnc3 Kcnj1 Kcnj13 Kcnj15
Kcnk16 Kcnmb3 Kcnn4 Kcnrg Kcnt2 Kctd16 Kctd18 Kctd20 Kctd4 Kdelr2 Kdm5d Kel Kera KIAA0408 KIAA0586 Kif18a Kif6 Kifc1 KIR2DL4 Kirrel3 Kitl Klf18 Klhl15 Klhl24 Klhl28
Klhl34 Klk1 Klkb1 Klrb1 Klrc1 Klrd1 Klrg1 Klrk1 Kng1 Knl1 Knstrn Kpna1 Kprp Krr1 Krt10 Krt12 Krt17 Krt26 Krt28 Krt33a Krt34 Krt39 KRT6C Krt73 Krtap1-4
KRTAP10-11 KRTAP13-2 KRTAP13-3 Krtap15-1 Krtap27-1 Krtap3-3 KRTAP4-3 KRTAP4-5 Krtap5-2 Kti12 Ktn1 Kynu Lactbl1 Lama2 Lamtor4 Lancl2 Larp4b Larp6 Larp7 Lce1m LCE7A Ldhal6b Ldlr Ldlrad2 Lect2
Lefty1 Lelp1 Lgals1 Lgals3 Lgi3 Lhfpl1 LILRB5 Lin37 Lin7c Lin9 Lipf Lipi Lipk Llph Lmntd1 Lmtk3 Lnx1 LOC107987479 LOC112694756 Lonp2 LPA Lpar4 Lpar6 Lpcat1 Lpin1
Lpin2 Lpin3 Lrguk Lrif1 Lrig3 Lrit3 Lrp10 Lrp1b Lrrc18 LRRC37A2 Lrrc66 Lrrc69 Lrriq4 Lrrk2 Lrrtm3 Lrrtm4 Lrtm1 Lsm14a Lsr LTO1 Lum Lurap1l Lxn Ly6l Lyg2
Lyset Lysmd3 Lyz1 LYZL2 Lyzl6 Lztfl1 Lzts1 M6pr Macrod2 Magea10 Mageb16 Mageb5 Mageb6-ps MAGED4 Mamld1 Man2c1 Manbal Map3k19 Map3k20 Map3k8 Map4k2 Map7d3 Marchf2 Marcol Matn3
Matr3 Mbd1 MBD3L5 Mbd4 Mblac1 Mbnl2 Mbtps2 Mc2r Mcee Mcemp1 Mcmdc2 Mdc1 Mdfic Mdfic2 Mdga1 Mdh1b Med12 Med23 Med24 Med27 Med30 Med7 Med9 Mef2c Meig1
Meis1 Mepe Mesp2 Metap1 Metrnl Mettl15 Mettl17 Mettl21c Mettl4 Mettl5 Mettl9 Mfap1a Mfsd8 Mgam Mgat4c Mia3 Mical1 Micu1 Mid1ip1 Minpp1 Mios Mitd1 Mkln1 Mkrn2os Mkx
Mlf1 Mlh3 Mlip Mllt10 Mmaa Mmab Mmp12 Mmp13 Mmp21 Mmrn1 Mmrn2 Moap1 Mobp Mocs2 Mok MORC2 Morc3 Morf4l2 Morn2 Morn4 Morn5 Mosmo Mov10l1 Mpc1 Mpc1l
Mpdu1 Mpg Mphosph10 Mpp4 Mpped2 Mprip Mpz Mre11a Mrgprx1 Mrpl3 Mrpl30 Mrpl32 Mrpl35 Mrpl36 Mrpl39 Mrpl44 Mrpl57 Mrpl9 Mrps15 Mrps17 Mrps31 Mrps33 Mrps9 Ms4a13 Ms4a14
Ms4a2 Ms4a3 MS4A4E Ms4a5 MS4A6A Msantd5 Msh6 Mss51 Mstn Mtdh Mterf2 Mtfr2 Mthfd2 Mtif2 Mtln Mtmr2 Mtnr1a Mto1 Mtrf1 Muc19 Muc4 Mug2 Musk Mx1 Mxi1
Mybbp1a Myef2 Myf5 Myh14 Mylk Mynn Myo1a Nmi Myo3a Myo5c Myom2 Myt1 Myt1l Naa15 Naa20 Naf1 Nampt Nanos2 Nanos3 Nap1l1 Nat8 Natd1 Nav3 Nceh1 Nck2
Nckap1l Ncr1 Ndfip1 Ndp Ndst4 Ndufa12 Ndufa8 Ndufs6 Ndufs7 Necap1 Nedd9 Nefl Nek2 Neu3 Neurod6 Nfat5 Nfatc4 Nrf1 Nfu1 Nipsnap3a Nlrp10 Nlrp14 Nlrp4e Nlrp5 Nlrp9b
Nmbr Nmnat2 Nmnat3 Nmrk1 Nms Nono Notch2 Noto Nox4 Npffr2 Nphp1 Npm2 Npvf Npy1r Nr0b2 Nr1d2 Nr1h4 Nr5a2 Nras Nrde2 Nsa2 NT5C1B-RDH14 Nt5e Ntm Ntng2
Nubpl Nucks1 Nudt13 Nudt16 Nup210l Nup35 Nup88 Nupr2 Nutf2 Nxt2 Nyx Oas1b Oasl2 Oaz2 Obp2b Odam Odaph Ogdh Ogfrl1 Ogn Ogt Oit3 Olah Olfm4 Olfml1
Olig2 Olig3 Omd Omg Opalin Opn5 Oprm1 Or10a2 Or10a3 Or10a4 Or10ad1 OR10AG1 Or10c1 Or10d3 OR10G2 Or10g9 OR10H2 Or10q1 Or10s1 Or10v1 Or10w1 Or11h4 Or11h6 Or11h7 OR12D3
Or13c3 OR13C8 Or13d1 Or13g1 OR13H1 OR14A2 OR14C36 Or14j1 OR1A2 Or1j1 Id3 Or1j4 Or1n1 Or1q1 Or1s2 OR2A1 Or2a12 Or2a14 OR2A2 Or2a5 Or2ag2 OR2AJ1 OR2AK2 OR2AP1 Or2d2
Or2d3 Or2f2 Or2h1 Or2i1 Or2k2 Or2l13 OR2L8 OR2T5 OR2T7 Or2w1 Or2w3 Or2y1 Or3a1 Or4a15 OR4A16 Or4b1 Or4c11 Or4c12 Or4c15 OR4C16 Or4c3 OR4C45 OR4C46 OR4C6 Or4d10
Or4d11 Or4d2 Or4d5 Or4d6 Or4e1 Or4e2 Or4f17 OR4F29 Or4k1 Or4k15 Or4k2 Or4k5 Or4l1 Or4n5 Or4p4 Or4q3 Or4s2 OR4X2 Or51a7 Or51b6 Or51e1 Or51f1 Or51f2 Or51m1 Or51q1
OR51V1 Or52a5 Or52e4 OR52E6 OR52I1 Or52j3 Or52n2 Or52n5 Or52p1 Or52r1 Or56a3 Or56a4 Or56b1 Or56b2 OR56B4 Or5a1 OR5AC2 Or5al1 Or5an1 Or5ap2 Or5ar1 Or5as1 Or5b12 OR5B2 Or5b3
Or5d14 Or5d16 Or5d18 Or5d3 OR5H15 Or5i1 OR5J2 OR5K2 Or5k3 OR5K4 OR5L1 OR5M1 Or5m11 Or5m3 Or5m8 Or5m9 OR5P2 OR5P3 OR5T2 OR5T3 Or5v1 OR5W2 Or6b3 Or6c1 Or6c2
Or6c3 Or6c6 Or6c65 Or6c70 Or6c74 Or6c76 Or6k2 Or6k3 Or6x1 OR7A17 OR7C2 OR7D4 OR7E24 OR7G1 OR7G2 OR7G3 Or8b12 Or8b3 Or8b4 Or8d1 Or8d2 Or8d4 OR8G3 OR8G5 OR8H3
Or8j3 Or8k1 Or8k3 OR8K5 OR8S1 OR8U1 Or8u3 Or9g4 OR9G9 OR9H1 Or9i1 Or9k2 Or9q1 Or9q2 Orm2 Osgepl1 Osr2 Ostf1 Otc Otogl Otor Otud5 Ovgp1 Ovol3 Oxt
P2ry10 P2ry12 P2ry13 P2ry14 Pabpc5 Pabpn1 Palld Palmd Pam16 Papolb Pappa2 Pard3 Parp6 Pasd1 Pate3 Pbk Pbld1 Pbx1 Pcca Pccb Pcdh15 Pcdh20 Pcdh7 Pcdh8 Pcdha1
Pcdha11 Pcdha12 Pcdha2 Pcdha3 Pcdha4 Pcdha6 Pcdha8 Pcdha9 Pcdhac1 Pcdhac2 Pcdhb13 Pcdhb14 Pcdhb3 Pcdhb4 Pcdhb5 Pcdhga1 Pcdhga11 Pcdhga12 Pcdhga2 Pcdhga5 Pcdhga6 Pcdhga7 Pcdhga8 Pcdhga9 Pcdhgb5
Pclaf Pclo Pcnx4 Pcp4 Pcsk1 Pcsk2 Pcsk6 Pcyox1l Pdcl2 Pde1b Pde7b Pdgfc Pdgfra Pdgfrl Pdyn Pdzd7 Pdzk1 Per1 Perm1 Pex11b Pfdn1 Pfkfb1 Pgap1 Pgap3 Pgcka1
Pggt1b Pgk2 Pgls Pglyrp2 Pglyrp3 Phc2 Phex Phf1 Phf11 Phf20l1 Phgdh Phkg1 Phox2b Phyhipl Picalm Pik3c2b Pik3c2g Pip5k1c Pitpna Pitrm1 Piwil1 Pkd1l1 Pkd2l2 Pkhd1 Pkhd1l1
Pkn3 Pla2g2f Pla2g4c Pla2g7 Plau Plb1 Plcb2 Plek2 Plekhb2 Plekhg3 Plekhm3 Plg Plin4 Pln Plpp3 Plpp6 Plppr2 Plppr5 Plscr1 Plscr5 Pm20d1 Pmel Pmepa1 Pnisr Pnkd
Pnpla8 Pnrc2 Poc5 Pof1b Pofut2 Pofut4 Pola2 Poldip2 Pole2 Polr2g POLR2J3 Polr3c Polr3e Polr3f Popdc3 Pot1a Potefam1 Pou2af2 Pou3f4 Pou4f2 Pou5f2 Pp2d1 Pparg Ppargc1a Ppig
Ppil4 Ppm1a Ppm1f Ppp1cb Ppp1r17 Ppp1r1c PPP1R2B PPP1R2C Ppp1r3a Ppp1r3g Ppp1r8 Ppp2r1b Ppp4r3c1 Ppt1 Ppy PRAMEF7 Prdx5 Prepl Prex2 Prim2 Primpol Prkcb Prkcq Prkd2 Prl
Prlr Prmt1 Prmt9 Proz Prpf39 Prps1l1 Prr11 Prr19 PRR23B Prr32 Prss2 Prss21 Prss23 Prss48 Prss51 Prss58 Prune1 Prxl2a Psat1 Psma2 Psma8 Psmb6 Psmc3 Psmc6 Psmd1
Psmd12 Psmd13 Psmd14 Psmd6 Psmd9 Pstpip2 Ptp4a1 Ptpdc1 Ptprc Ptprh Ptprq Ptpru Ptrh2 Pts Pudp Pum1 Pum3 Pwp1 Pwwp3b PWWP4 Pxmp2 PYDC1 Pygb Pyroxd1 Pzp2
Qrfpr Qrich2 Qtgal R3hcc1l Rab23 Rab29 Rab2a Rab36 Rab39b Rab3c Rab3gap1 Rab6a Rabep1 Rabl2 Racgap1 Rad17 Rad21l Rad51ap1 Radx Raet1e Rag2 Rapgef5 Rarb Rasgrp3 Raver2
Rbfa Rbis Rbm12b1 Rbm27 Rbm33 Rbm46 Rbm4b Rbm8a Rbmxl1 RBMY1D Rcan2 Rcbtb2 Rdh16 Rdx REG1A REG1B Rep15 Rergl Resp18 Retnlb Retreg1 Retreg3 Rexo5 RFPL4AL1 Rftn2
Rfx6 Rgs1 Rgs14 Rgs18 Rgs21 Rgs4 Rgs6 Rhbdd1 Rhot1 Rida Rigi Riok3 Ripk2 Ripor2 Rlig1 Rln1 Rmdn2 Rnase1 Rnaseh2b Rnf115 Rnf122 Rnf138 Rnf168 Rnf216 Rnf26
Robo1 Rpap1 Rpap2 Rpap3 Rpe65 Rpf2 Rph3a Rpl10l Rpl19 Rpl22l1 Rpl27 Rpl28 Rpl35 Rplp1 Rpp30 Rps13 Rps6ka3 Rsad2 Rsbn1 Rsph4a Rspo2 Rtel1 Rttn Rufy2 Rundc3a
Runx1t1 Runx2 Ruvbl1 S100a11 S100a2 S100a6 S100a9 Sall2 Samd3 Samsn1 Sap18 Sash3 Saxo1 Sbds Scaf1 Scamp3 Scara5 Scd1 Scfd1 Scg3 SCGB1C2 SCGB2A1 Scgb3a2 Scgn Schip1
Scml2 Scn2b Scrn1 Scyl3 Sdc2 Sdcbp Sdha Sdhaf4 Sec11c Sec14l3 Sec23ip Sec61a1 Sectm1b Sel1l2 Selenbp1 Selenoi Selenop Selenow Sema3a Sema3e Senp8 Sepsecs Serac1 Serinc1 SERPINA1
Serpina12 SERPINA3 Serpina5 Serpina9 SERPINB1 Serpinb11 Serpinb12 Serpinb13 SERPINB3 Serpinb6a Spic Serpinb7 Serpinb9 Serpind1 Serpine2 Serpini2 Sertm2 Sesn1 Setdb2 SETSIP Setx Sfrp1 SFTPA2 SGO2 Sh3bgrl
Shisa2 Shkbp1 Shld3 Shprh Shq1 Siah3 Sil1 Sirpb1a Ska3 Skic2 Skic3 Skp1 Slamf9 Slc10a2 Slc10a5 Slc11a1 Slc12a6 Slc14a2 Slc15a2 Slc15a5 Slc16a11 Slc19a3 Slc22a2 Slc22a6 SLC22A9
Slc25a12 Slc25a21 Slc25a24 Slc25a26 Slc25a30 Slc25a40 Slc25a43 Slc25a53 Slc28a2 Slc2a7 Slc30a10 Slc35b3 SLC35E2B Slc35f1 Slc35g1 Slc36a4 Slc38a1 Slc39a1 Slc39a10 Slc39a12 Slc39a3 Slc3a1 Slc43a1 Slc4a10 Slc4a9
SLC5A4 Slc66a2 Slc6a20b Slc6a5 Slc7a2 Slc8a1 Slc9a3 Slc9b1 SLC9C2 SLCO1A2 SLCO1B1 SLCO6A1 Slf2 SLFN11 SLFN12L Slitrk6 Slpi Sltm Slu7 Smarcad1 Smarcal1 Smc4 SMIM10L2B Smim10l3 Smim18
Smim23 Smim31 Smim8 Smim9 Snap25 Sncg Snd1 Snf8 Snn Snrk Snrnp35 Snrpa1 Snrpc Snrpd2 Snrpn Snx11 Snx12 Sod3 Sofu1 Son Sos1 Sostdc1 Sox5 Sp8 Spag11a
Spag6 Spam1 Sparc Sparcl1 Spata13 Spata17 SPATA31A1 SPATA31F1 Spata31g1 Spata6 SPDYE21 Specc1l Spg21 Spice1 SPIN2B Spink13 Spink14 Spink6 Spink7 SPINK9 Spmip1 Spmip8 Spmip9 Spo11 Spock3
Spop Sppl2a Sprr3 Sprr4 Spta1 Sptbn2 Sptlc1 Sptlc3 Spx Sqor Srcap Srebf2 Srgap1 Sri Srms Srpk3 Srpx2 Srrm2 Srsf1 Ssbp3 Ssr2 Sstr1 SSX4B ST20-MTHFS St8sia4
Stam Stambpl1 Stap1 Stard10 Stard3nl Stard6 Stat2 Steap3 Stimate Stk11ip Stk25 Stk31 Ston2 Stpg4 Stradb Strip2 Strit1 Stx3 Stxbp2 Styx Sucnr1 Sulf1 Sult1b1 Sult2a1 Sult6b1
Sumo2 Sun5 Svs3a Sycp3 Syngap1 Syt12 Syt3 Sytl5 Taar1 TAAR8 Tac2 Taf1b Taf9 Tafa2 Tank Tapbp TAS2R10 TAS2R13 TAS2R14 Tas2r142-ps5 Tas2r146-ps1 TAS2R16 TAS2R4 Tasor Tasp1
Tbc1d19 Tbc1d7 Tbxas1 Tceal6 Tceanc Tcf15 Tcf19 Tcf25 Tcf7l2 Tchh Tcim TCL1B TCP10L Tcp11l2 Tdg Tdo2 Tecrl Tecta Tectb Teddm1a Tefm Tek Tenm2 Tent5d Tes
Tesc Tex13d Tex26 Tex29 Tex35 Tex47 Tex55 Tfap2d Tfe3 Tfec Tfrc Tgfbrap1 TGIF2LY Tgm3 Thbs1 Thbs2 Thoc2 Thrb Thyn1 Tia1 Tigd4 Timd4 Timeless Timm44 Timp1
Tinagl1 Tktl1 Tll2 Tlr3 Tm4sf19 Tm9sf2 Tmbim1 Tmcc3 Tmem106b Tmem117 Tmem132c Tmem138 Tmem163 Tmem167 Tmem17 Tmem181a Tmem182 Tmem192 Tmem207 Tmem212 Tmem213 Tmem217 Tmem225 Tmem238l Tmem253
Tmem260 Tmem33 Tmem39a Tmem45a Tmem62 Tmem63c Tmem67 Tmem68 Tmem71 Tmem81 Tmigd3 Tmod1 Tmpo Tmprss11d Tmprss11e Tmprss11f Tmprss15 Tmprss7 TMSB4Y Tmt1a Tmx3 Tnfaip3 Tnfaip6 Tnfaip8 TNFRSF10D
Tnfrsf18 Tnfrsf19 Tnfsf15 Tnfsf4 Tnmd Tnnc1 Tnpo2 Togaram1 Top3b Topors TP63 Tpbg TPD52L3 Tpo Tpp2 Tprg1 Tpst1 Tpx2 Trak2 Tram1l1 Trap1 Trappc13 Trappc3 Trat1 Treml4
Trex2 Trim10 Trim2 TRIM22 Trim26 Trim31 Trim40 Trim43b Trim5 Trim50 Trim52 TRIM6-TRIM34 Trim7 Trmt10a Trp53rkb Trpc7 Tsc1 Tsga10 Tshb Tsnax Tspan32 Tspan6 Tspoap1 Tspyl4 Tstd1
Ttc12 Ttc23 Ttc33 Ttc36 Ttc4 Ttc6 Ttll13 Ttll2 Ttll7 Ttpa Ttr Tubg1 Tulp2 Tusc3 Tut4 Twnk Txk Tyr Uba1 Uba7 Ubald2 Ubash3b Ubd Ube2a Ube2n
Ube2z Ube3c Ubl4a Ubp1 Ubqlnl Ubxn4 Uchl3 Ufc1 Ufsp1 Ugt1a1 UGT1A3 Ugt1a6a Ugt1a7c Ugt2a1 Ugt2a2 Ugt2a3 Ugt3a2 Ulk4 Unc79 Unc93a Upk1b Upk3a Uprt Uqcrh Urad
Urm1 Usp11 Usp2 Usp25 Usp50 Usp8 Usp9y Utp20 Vbp1 Vegfd Veph1 Vezt Vgll1 Vgll3 Virma Vit Vma12 Vma21 VN1R4 VN1R5 Vpreb1a Vps36 Vps41 Vps50 Vsig1
Vsig10l2 Vsig2 Vstm2a Vta1 Vwa5a Vwc2l Vxn Wasf3 Washc3 Washc4 Wdfy1 Wdr3 Wdr31 Wdr44 Wdr5 Wdr5b Wdr64 Wdr70 Wfdc11 Wfdc2 Wls Wnk3 Wrnip1 Wtap Xab2
Xcl1 Xirp2 Yars2 Ydjc Yipf6 Yipf7 Ypel4 Zbtb22 Zbtb33 Zbtb4 Zc3h12b Zc3h12d Zc3h13 Zcchc12 Zcchc8 Zdhhc19 Zeb2 Zfand1 Zfp1 Zfp112 Zfp148 Zfp212 Zfp217 Zfp260 Zfp263
Zfp36l1 Zfp410 Zfp42 Zfp428 Zfp462 Zfp524 Zfp532 Zfp536 Zfp608 Zfp62 Zfp64 Zfp711 Zfp750 Zfp768 Zfp775 Zfp784 Zkscan1 Zkscan14 Zkscan8 Zmat4 Zmym1 Zmym6 Zmynd10 ZNF226 ZNF233
ZNF266 ZNF280B ZNF34 ZNF429 ZNF597 ZNF606 ZNF644 ZNF724 ZNF780A ZNF791 ZNF831 ZNF845 ZNF850 Znhit2 Zp4-ps Zpld1 Zrsr2 Zscan12 Zscan5b Zswim1 Zswim2
